CLEC5A (Homo sapiens): relations recorded in curated interaction databases

CLEC5A interacts with CD276 (IntAct/BioGRID) [PMID 26186194, 28514442, 33961781]; CHCHD6 (IntAct/BioGRID) [PMID 26186194, 28514442, 33961781]; CST6 (IntAct/BioGRID) [PMID 26186194, 28514442]; DAD1 (IntAct/BioGRID) [PMID 26186194, 28514442]; DPP9 (IntAct/BioGRID) [PMID 26186194, 28514442]; ECSIT (IntAct/BioGRID) [PMID 26186194, 28514442, 33961781]; EMC8 (BioGRID) [PMID 26186194]; IMMT (IntAct/BioGRID) [PMID 28514442, 33961781]; MEPCE (BioGRID) [PMID 29845934]; MTX3 (IntAct/BioGRID) [PMID 26186194, 28514442, 33961781]; PIGU (IntAct/BioGRID) [PMID 26186194, 28514442]; PTRH2 (IntAct/BioGRID) [PMID 26186194, 28514442, 33961781]; REEP5 (IntAct/BioGRID) [PMID 26186194, 28514442, 33961781]; REEP6 (IntAct/BioGRID) [PMID 26186194, 28514442]; SAMM50 (BioGRID) [PMID 33961781]; TMBIM6 (IntAct/BioGRID) [PMID 26186194, 28514442, 33961781]; TSPAN6 (IntAct/BioGRID) [PMID 26186194, 28514442, 33961781]; TUBB1 (IntAct/BioGRID) [PMID 26186194, 28514442, 33961781]; TYROBP (HPRD) [PMID 10449773]; YIF1A (BioGRID) [PMID 26186194].